Organism: Homo sapiens
Source: Blood transcription modules (Li and others, 2014)

Genes (18):
BEX1 BPI BTBD3 CA2 CDKN2C CLEC11A CPNE2 H1-0 IGFBP7 IRAK3 JAG1 LPCAT2 MGST1 PROK2 PTX3 RETN SLC22A4 VSTM1

Module: TBA (M105)
